Organism: Drosophila melanogaster
Source: FlyBase phenotype annotations (phenotypic class, or the anatomical structure affected)

Genes whose perturbation gives this phenotype (4):
- byn (brachyenteron): byn<apro> PMID:28306069
- fs(1)N (female sterile (1) Nasrat): fs(1)N<12> (embryonic stage) PMID:1651183
- stmA (stambha A): stmA<12> PMID:8150294; stmA<7> PMID:8150294
- wg (wingless): wg<17en40cP1> PMID:11231061

Phenotype: proctodeum
The posterior part of the alimentary canal deriving from the amnioproctodeal invagination of the ectoderm.
Identifier: FBbt:00000440
Parent terms: is a gut section; part of embryonic hindgut
